Disease: Armfield syndrome
Species: Mus musculus
Database: Alliance of Genome Resources disease annotations
Description: A syndromic X-linked intellectual disability characterized by intellectual disability, short stature, seizures, and small hands and feet and in some cases cleft palate or cataracts/glaucoma that has material basis in variation in the chromosomal region Xq28.
Identifier: DOID:0050764
Synonyms: Armfield X-Linked Mental Retardation Syndrome; FAM50A-RELATED CONDITION; Mental Retardation, X-Linked, Armfield Type; MRXSA; X-linked intellectual disability, Armfield type; X-linked mental retardation syndrome, Armfield type
Parent terms: is a syndromic X-linked intellectual disability; is a syndrome
Evidence codes: IEA electronic annotation

Associated genes (1):
- Fam50a (family with sequence similarity 50, member A): implicated via orthology, IEA based on FAM50A (Hsa)
